# WLH

Organism: Homo sapiens
Source: Probes & Drugs

Targets (7):
- PARP1 (poly(ADP-ribose) polymerase 1): biochemical pActivity 5.44
- PARP15 (poly(ADP-ribose) polymerase family member 15): biochemical pActivity 4.77
- PARP2 (poly(ADP-ribose) polymerase 2): biochemical pActivity 5.44
- PARP3 (poly(ADP-ribose) polymerase family member 3): biochemical pActivity 4.04
- PARP4 (poly(ADP-ribose) polymerase family member 4): biochemical pActivity 4.77
- TNKS (tankyrase): biochemical pActivity 5.2
- TNKS2 (tankyrase 2): biochemical pActivity 6.52
